Transcription factor: ZNF580 (zinc finger protein 580)
Species: Homo sapiens
Database: ChEA3 tissue library, skin
Content: genes co-expressed with the factor in samples of this tissue

Co-expressed genes (300):
RTL8C, CCDC92, UQCC3, SHISA5, P3H4, PCBD1, PRAF2, RP11-404E12.1, EHD2, DNAJC4, NDUFB7, TGFB1I1, RABAC1, FHL3, AC005363.9, MICOS13, VEGFB, FAAP20, RP11-535E8.2, FZD2, MTCYBP22, AC007387.2, TPM2, EFEMP2, HDGFP1,
RTN3P1, TMEM214, SRM, MYL9, ENTREP3, COMMD7, RPS2P28, MRPL4, SYDE1, RP11-1099M24.7, NPDC1, MARCHF4, MRPL42P6, PIGQ, MED16, MYDGF, RPL35AP33, RP11-122G18.7, VPS33B, LUZP6, EDF1, FXYD5, AC005077.7, TMEM200B, SPOCD1,
PIP5K1C, CCS, CAPNS1, PLPPR2, GMPPB, GPAA1, RHBDD2, MTCO3P27, LRRC42, ZNF358, MTND4LP5, SERF2, AC007563.4, RANBP3, DAP, AC009517.2, CHCHD5, MYL6, PMS2P10, C1orf122, FAM89B, RHBDD3, SCAMP4, CTD-2550O8.7, AC009963.6,
CPNE1, TRAPPC1, RPL34P23, TRIR, ZYX, MBOAT7, LDOC1, HSPBP1, NAT14, IKBKG, PRMT2, MAPK3, ZNF579, PDPK1, CAVIN3, RP11-192C21.1, INAFM1, EVA1B, TSR3, TMEM11, SORBS3, POLR2E, GPX4, AC016734.2, STK25,
LMF2, TBC1D17, FAM50A, CREB3L1, CERCAM, RP11-10D7.5, RRAS, FIS1, CACNB3, B3GALT6, RIN3, JMJD8, GMPPA, RBM42, COMT, HCFC1R1, PDLIM7, P3H3, MARVELD1, AKR7A2, CYB5R3, RFXANK, CUEDC1, NUMBL, MAF1,
SOX12, AKT1S1, FGD5P1, VASN, FLOT1, NME4, PLK3, DNAJC30, POLDIP3, RUSC1, RPS2P35, RHBDF1, IRF2BP1, PREB, MXRA8, SELENOM, SHARPIN, RRAGA, BRI3, CCDC85B, TMEM256-PLSCR3, NDUFS8, ZFTRAF1, RP11-471B18.1, RP11-313P13.4,
CLTA, MLF2, VKORC1, YIPF2, MRGPRF, PSMA7, RAB11B, RP11-447H19.4, GPR137, RPL3P4, RTL8A, SPATA2, TMEM184B, BAX, TLE5, TIMP1, ARHGAP6, BCKDK, PPP4C, POLR2L, ATP6V0C, C11orf68, MRAS, BTBD6, PDIA5,
MYPOP, SLC39A13, FHOD1, HM13, PTMS, RFNG, MIX23P5, MVB12A, UBXN6, CAVIN1, MEX3D, ENG, RPS20P24, ATF5, AK1, C19orf53, TBCB, TCEAL3, PMS2P6, DHRSX, CDIPT, PGLS, SIX5, PNPLA2, GAMT,
G6PD, SNAPC2, MMP24OS, PINK1, RP11-477G18.1, FAM174C, SMG9, PCGF2, GLT8D1, SELENOO, ZNF444, CTDSP1, TMEM115, RHOG, RPS16, NHP2, NUDT16L1, COPRS, RNASEK, FDX2, SNTA1, DECR2, LIMS2, CD248, CD99,
AC009302.2, THY1, PCBP4, FAM234A, MAP2K3, CMBL, TFE3, CTF1, BASP1, RPL28, KCTD17, SHFL, CDC42EP2, SCAND1, RPS27P14, UBTD1, MZT2B, NHERF2, RNF26, MCRIP1, LOXL1, AP000662.9, MAGED1, COL1A1, AP2S1,
CD81, GLIS2, CD151, CIAO2B, SMPD1, CKAP4, RP11-193H5.8, RPLP1, COTL1, NUCB1, CANT1, POLD4, SAMD14, WIZ, PEA15, DRAM1, ZSWIM9, GRINA, P4HA2, LY6E, EVI5L, METTL26, HROB, PLIN3, TM9SF1,
SF3B5, NAA10, SH3GL1, SLC10A3, MRPS25, SLC25A1, ATP5IF1, RUSF1, DYNLRB1, CDC42EP1, RAB34, RNF187, AC068044.1, AC091633.2, BCL7B, SHISA4, UBE2M, ZFPL1, PRKACA, TRNP1, SCAMP3, TRIOBP, PRRX2, UBE2J2, TADA3
